Set: decreased susceptibility to autoimmune disorder
Species: Mus musculus (genes given as human orthologs)
Database: Harmonizome dataset MPO Gene-Phenotype Associations
Description: reduced likelihood that an organism will develop disease characterized by production of antibodies that react with host tissues or immune effector cells that are autoreactive to endogenous peptides (Mammalian Phenotype Ontology, MP_0005351)
Link: http://www.informatics.jax.org/searches/Phat.cgi?id=MP:0005351
Set type: phenotype
Association: gene-phenotype associations from phenotyping studies of knockout mice
Measurement: association by various assays depending on phenotype

Genes (142):
PIK3CD BATF IL21R MYD88 PGLYRP2 SPP1 CORO1A DUSP2 ADAMTS5 ZAP70 RFTN1 CLEC5A IL6 FAS FCGR1A CXCR2 CFP SYVN1 IL17RC SPN LTA BCL2L1 CIITA PLA2G4A STAT4
IL23R PTGS2 IL17A GHR CRH ADAM8 REL IL1B IL27RA PLCG2 SLC5A2 MAP4K3 LTB4R2 IRF1 IFNG FCER1G TLR9 IL23A CLEC4E CSF2 IGHM MT-ND2 IL17F IL17C NINJ1
B2M LTB4R CD44 CCR2 CFB TNFSF15 IFNGR1 TYROBP CD40LG TBX21 CTSV VDR NDST2 KSR1 CD1D CD86 TNFSF13 CD5 TPSAB1 TYK2 CLEC4D NOD2 PTGER4 IRAK1 SKAP2
DUSP10 FCGR3A IL21 CCR6 RASGRP4 F2 PRF1 CCR1 TNFSF4 NLRP10 SELL TNFRSF1B CCL13 TLR4 FCGR2A GHRHR AIF1 NFKB1 HLA-DQB1 PDCD4 ICOS PTGS1 TNFRSF1A HRH3 PLAU
IL1R1 MMP9 PRKCQ DNASE1 ITGAX F2RL1 EPHB6 ACAN STAT6 NFKBIB MERTK TNF IL4 CD69 CD74 BTK BMX MPG C3 GHRH HLA-DMA CDKN1A CD4 CCR8 PIK3CG
CTSS ICA1 CTSB GPSM3 STK17B ALOX5AP CD28 IFNGR2 TRAF3IP2 MOG IL13 HLA-E KIT ARID5A C3AR1 ALOX5 SHCBP1
